# cAMP catabolic process

Organism: Canis lupus familiaris
Source: Gene Ontology annotations
Aspect: biological process
Evidence codes: IEA electronic annotation

The chemical reactions and pathways resulting in the breakdown of the nucleotide cAMP (cyclic AMP, adenosine 3',5'-cyclophosphate).

Genes annotated directly: involved in, IEA (6):
- PDE4A (phosphodiesterase 4A)
- PDE4B (phosphodiesterase 4B)
- PDE4C (phosphodiesterase 4C)
- PDE4D (phosphodiesterase 4D)
- PDE8A (phosphodiesterase 8A)
- PDE8B (phosphodiesterase 8B)

Identifier: GO:0006198
Synonyms: 3',5' cAMP catabolic process; 3',5' cAMP catabolism; 3',5'-cAMP catabolic process; 3',5'-cAMP catabolism; adenosine 3',5'-cyclophosphate catabolic process; adenosine 3',5'-cyclophosphate catabolism
Parent terms: is a purine ribonucleotide catabolic process; is a cyclic nucleotide catabolic process; is a cAMP metabolic process
